Disease: nephrotic syndrome type 5
Species: Caenorhabditis elegans
Database: Alliance of Genome Resources disease annotations
Description: A familial nephrotic syndrome characterized by prenatal or neonatal onset of progressive renal failure with proteinurea and edema that has material basis in homozygous or compound heterozygous mutation in the LAMB2 gene on chromosome 3p.
Identifier: DOID:0080380
Synonyms: Diffuse Renal Mesangial Sclerosis, with Ocular Abnormalities; nephrotic syndrome type 5, with or without ocular abnormalities; NPHS5
Parent terms: is a autosomal recessive disease; is a Congenital Nephrotic Syndrome with or without Ocular Abnormalities; is a Sclerosis
Evidence codes: IEA electronic annotation

Associated genes (1):
- lam-1 (Laminin subunit beta-1): implicated via orthology, IEA based on LAMB2 (Hsa)
